Organism: Arabidopsis thaliana
Source: Gene Ontology annotations
Aspect: molecular function
Evidence codes: IBA biological aspect of ancestor; IDA direct assay; IEA electronic annotation

Genes annotated directly (5):
- SERAT1;1 (serine acetyltransferase 1;1): enables, IEA; IBA
- SERAT2;1 (serine acetyltransferase 2;1): enables, IDA PMID:8867790; IEA; IBA
- ATSERAT3;1 (Trimeric LpxA-like enzymes superfamily protein): enables, IDA PMID:15579666; IEA; IBA
- SERAT2;2 (serine acetyltransferase 2;2): enables, IDA PMID:17293569; IEA; IBA
- SERAT3;2 (serine acetyltransferase 3;2): enables, IDA PMID:15579666; IEA; IBA

GO term: L-serine O-acetyltransferase activity
Catalysis of the reaction: L-serine + acetyl-CoA = O-acetyl-L-serine + CoA.
Identifier: GO:0009001
Parent terms: is a serine O-acyltransferase activity; is a O-acetyltransferase activity; is a amino acid acyltransferase activity
